DISEASES Text-mining Gene-Disease Association Evidence Scores
Organism: Homo sapiens
Source: Harmonizome
gene-disease co-occurrence scores from text-mining biomedical abstracts

jmp syndrome: PSMB8, CTRL, HLA-B
  An autosomal recessive disease that is characterized by childhood onset of joint stiffness and severe contractures of the hands and feet, erythematous skin lesions with subsequent development of severe lipodystrophy. (Human Disease Ontology, DOID_0050553)
dacryocystocele: DCXR
cancerophobia: BRCA1, BRCA2, PGR
neuroschistosomiasis: NGF, IFNG, TAC1, CD79A
  A schistosomiasis that involves parasitic infection of the brain and spinal cord by Schistosoma haematobium, Schistosoma mansoni or Schistosoma japonicum causing acute or subacute myelopathy, focal central nervous system impairment, seizures and increased intracranial pressure. (Human Disease Ontology, DOID_13722)
geotrichosis: NADK
  An opportunistic mycosis that has_material_basis_in Galactomyces geotrichum, results_in systemic infection in immunocompromised people. (Human Disease Ontology, DOID_2832)
aniseikonia: SACK1H, DPT
axial osteomalacia: PTH, ALPG, ALPP, ALPL, BGLAP
  An osteosclerosis that results_in coarsening located_in trabecular bone. (Human Disease Ontology, DOID_0080039)
capgras syndrome: DBH, BCHE
  A delusional disorder in which a person holds a delusion that a friend, spouse, parent, or other close family member has been replaced by an identical-looking impostor. (Human Disease Ontology, DOID_6680)
frey syndrome: ETS2, NF1, GPANK1
  OMIM mapping confirmed by DO. [SN]. (Human Disease Ontology, DOID_11599)
voyeurism: SLC4A4, MARS1, CBS, GNRH1
n syndrome: HPRT1, PDLIM7, SMUG1, IL10, PGR
pedophilia: PNP, GNRH1, GRN, IFNB1
enterocele: ALAS1, NCOA1, WDFY2, APOLD1, PRL, KLK3
animal phobia: RNASE2
  A specific phobia that involves a fear caused by the presence or thought of a specific animal that poses little or no danger at all. (Human Disease Ontology, DOID_600)
astereognosia: CYS1
  An agnosia that is the loss of the ability to recognize objects by touch based on its texture, size and weight. (Human Disease Ontology, DOID_0060150)
neurogenic bowel: LY96
salpingo-oophoritis: C8G, ACP3, CD79A, AMH
epiglottis neoplasm: MAEA
eyelid neoplasm: KITLG, CD34, AR
facial dermatosis: AARS1, CCNE1
glomangiomyoma: CD34
cyclosporiasis: CD4
  A coccidiosis that involves infection of the intestine with the parasitic protozoan Cyclospora cayetanensis, which is transmitted by contaminated food and water. The symptoms include watery diarrhea, anorexia, weight loss, abdominal pain, nausea and vomiting, myalgias, low-grade fever, and fatigue. (Human Disease Ontology, DOID_12750)
gerstmann syndrome: TBX1
  A nervous system disease that results_from damage located_in left parietal lobe, has_symptom agraphia, has_symptom acalculia, has_symptom finger agnosia. (Human Disease Ontology, DOID_4969)
carotenemia: APOA4, APCS, TTR, LPA, CD79A
cd3zeta deficiency: CD247, NCAM1
  A severe combined immunodeficiency that affects the development and function of T cells. (Human Disease Ontology, DOID_0060007)
cardiovascular syphilis: SMUG1
  A tertiary syphilis that is manifested as aneurysm formation in the ascending aorta, caused by chronic inflammatory destruction of the vasa vasorum, insufficiency of the aortic valve, or narrowing of the coronary arteries. (Human Disease Ontology, DOID_9880)
binder syndrome: F2
  OMIM mapping confirmed by DO. [SN]. (Human Disease Ontology, DOID_14683)
balanoposthitis: POLI, PI3, CDKN2A, SRCIN1, IL2
lobomycosis: APOLD1, LYZ, CD19, FN1
  A dermatomycosis that results_in infection located_in skin or located_in subcutaneous tissue, has_material_basis_in Lacazia loboi and has_symptom crusty plaques, has_symptom tumors and results_in_formation_of nodular lesions. (Human Disease Ontology, DOID_13026)
phlyctenulosis: CCNE1
